Organism: Homo sapiens
Source: Harmonizome dataset DrugBank Drug Targets
Set type: drug
Association: protein-drug associations by manual literature curation
Measurement: association by literature curation

Genes (27):
- ABCB1 (ATP binding cassette subfamily B member 1)
- ABCC1 (ATP binding cassette subfamily C member 1 (ABCC1 blood group))
- ABCC4 (ATP binding cassette subfamily C member 4 (PEL blood group))
- ALB (albumin)
- ALOX5 (arachidonate 5-lipoxygenase)
- ASIC1 (acid sensing ion channel subunit 1)
- CYP1A1 (cytochrome P450 family 1 subfamily A member 1)
- CYP1A2 (cytochrome P450 family 1 subfamily A member 2)
- CYP2B6 (cytochrome P450 family 2 subfamily B member 6)
- CYP2C18 (cytochrome P450 family 2 subfamily C member 18)
- CYP2C19 (cytochrome P450 family 2 subfamily C member 19)
- CYP2C8 (cytochrome P450 family 2 subfamily C member 8)
- CYP2C9 (cytochrome P450 family 2 subfamily C member 9)
- CYP2E1 (cytochrome P450 family 2 subfamily E member 1)
- KCNQ2 (potassium voltage-gated channel subfamily Q member 2)
- KCNQ3 (potassium voltage-gated channel subfamily Q member 3)
- PLA2G2A (phospholipase A2 group IIA)
- PTGS1 (prostaglandin-endoperoxide synthase 1)
- PTGS2 (prostaglandin-endoperoxide synthase 2)
- SCN4A (sodium voltage-gated channel alpha subunit 4)
- SLC22A11 (solute carrier family 22 member 11)
- SLC22A6 (solute carrier family 22 member 6)
- SLC22A8 (solute carrier family 22 member 8)
- SLCO1C1 (solute carrier organic anion transporter family member 1C1)
- TTR (transthyretin)
- UGT1A1 (UDP glucuronosyltransferase family 1 member A1)
- UGT2B7 (UDP glucuronosyltransferase family 2 member B7)

Gene set: Diclofenac
A monocarboxylic acid consisting of phenylacetic acid having a (2,6-dichlorophenyl)amino group at the 2-position. (Chemical Entities of Biological Interest Ontology, CHEBI_47381)
Link: http://www.drugbank.ca/drugs/DB00586
